Organism: Homo sapiens
Source: GTRD 20.06 (part 4 of 4)
Method: at least one ChIP-seq meta-cluster of the factor in the promoter, -1000 to +100 bp from the transcription start site

Bound genes, continued:
RN7SL521P, RN7SL525P, RN7SL688P, RN7SL774P, RN7SL832P, RNA5S17, RNA5SP146, RNA5SP155, RNA5SP21, RNA5SP283, RNA5SP324, RNA5SP60, RNASE11, RNASEH1, RNASEH1-DT, RNASEH2A, RNASEH2B, RNASEH2C, RNASET2, RND1, RND2, RNF10, RNF103-CHMP3, RNF11, RNF111,
RNF115, RNF121, RNF123, RNF126, RNF138, RNF139, RNF139-DT, RNF14, RNF141, RNF144B, RNF145, RNF146, RNF150, RNF157, RNF157-AS1, RNF166, RNF167, RNF168, RNF170, RNF182, RNF187, RNF19A, RNF19B, RNF2, RNF207,
RNF213, RNF213-AS1, RNF214, RNF216, RNF216P1, RNF220, RNF26, RNF31, RNF32, RNF32-DT, RNF34, RNF38, RNF4, RNF40, RNF41, RNF44, RNF5, RNF6, RNF7, RNF8, RNFT2, RNGTT, RNH1, RNMT, RNPEP,
RNPEPL1, RNPS1, RNU1-123P, RNU11, RNU2-17P, RNU4-16P, RNU4-41P, RNU4ATAC, RNU5E-4P, RNU6-1, RNU6-2, RNU6-218P, RNU6-430P, RNU6-563P, RNU6-7, RNU6-863P, RNU6-9, RNU6-92P, RNU6ATAC, RNU7-124P, RNU7-27P, RNVU1-14, RNVU1-15, RNVU1-19, RNVU1-21,
RNVU1-26, RNVU1-3, RNVU1-4, RNY3P11, RNY4, RO60, ROBO1, ROCK1P1, ROCK2, ROGDI, ROM1, ROMO1, ROPN1L, ROR1, RORA, RORA-AS1, RORB, RORC, RP2, RPA1, RPA2, RPA3, RPAIN, RPAP1, RPAP2,
RPAP3, RPE, RPF2, RPGR, RPGRIP1L, RPIA, RPL10, RPL10A, RPL11, RPL12, RPL13, RPL13A, RPL13P5, RPL14, RPL15, RPL17, RPL17-C18orf32, RPL17P41, RPL18, RPL18A, RPL19, RPL21, RPL22, RPL22L1, RPL23,
RPL23A, RPL23AP7, RPL23AP79, RPL23AP82, RPL24, RPL26, RPL26L1, RPL26L1-AS1, RPL27, RPL27A, RPL28, RPL29, RPL3, RPL30, RPL32, RPL32P27, RPL34, RPL34-DT, RPL35, RPL35A, RPL36, RPL36A, RPL36A-HNRNPH2, RPL36AL, RPL37,
RPL37A, RPL37A-DT, RPL38, RPL39, RPL4, RPL5, RPL6, RPL7A, RPL7L1, RPL8, RPL9, RPLP0, RPLP0P10, RPLP1, RPLP2, RPN1, RPN2, RPP14, RPP30, RPP38, RPP38-DT, RPP40, RPPH1, RPRD1A, RPRD1B,
RPRM, RPS10, RPS10-NUDT3, RPS11, RPS12, RPS13, RPS13P4, RPS14, RPS15, RPS16, RPS17, RPS18, RPS19, RPS19BP1, RPS2, RPS20, RPS20P28, RPS21, RPS21-DT, RPS23, RPS24, RPS26, RPS27, RPS27A, RPS27L,
RPS28, RPS29, RPS3, RPS3A, RPS4Y1, RPS5, RPS6, RPS6KA5, RPS6KA6, RPS6KB1, RPS6KC1, RPS6KL1, RPS8, RPS9, RPSA, RPSAP31, RPTOR, RPUSD1, RPUSD2, RPUSD3, RPUSD4, RRAGA, RRAGC, RRAGC-DT, RRAGD,
RRAS, RRAS2, RRBP1, RREB1, RRM1, RRM2, RRM2B, RRN3, RRP1, RRP12, RRP15, RRP1B, RRP36, RRP7A, RRP7BP, RRP8, RRP9, RRS1, RRS1-DT, RSAD1, RSBN1, RSBN1L, RSF1, RSL1D1, RSL24D1,
RSPH1, RSPH1-DT, RSPH14, RSPH3, RSPH4A, RSPO2, RSRC1, RSRC2, RSRP1, RSU1, RTCA, RTCB, RTEL1, RTEL1-TNFRSF6B, RTF1, RTF2, RTKN, RTKN2, RTL10, RTL8A, RTL8C, RTN1, RTN3, RTN4, RTN4IP1,
RTN4RL2, RTRAF, RUBCN, RUFY1, RUFY2, RUMY1, RUNDC1, RUNDC3B, RUSC1, RUSC2, RUSF1, RUSF1-DT, RUVBL1, RUVBL2, RWDD1, RWDD2A, RWDD2B, RXRB, RYK, S100A10, S100A11, S100A14, S100A16, S100A2, S100A4,
S100PBP, S100Z, SAAL1, SAC3D1, SACK1A, SACK1D, SACK1G, SACK1H, SACM1L, SAFB, SAFB2, SAMD10, SAMD12, SAMD13, SAMD15, SAMD3, SAMD4A, SAMD4B, SAMM50, SAMTOR, SANBR, SAP130, SAP18, SAP30, SAP30-DT,
SAP30BP-AS1, SAPCD2, SAR1A, SAR1B, SARAF, SARM1, SARNP, SARS1, SARS2, SART1, SART3, SASS6, SAT1, SAT1-DT, SAV1, SAXO1, SAXO2, SAXO4, SAXO5, SAXO6, SAYSD1, SBDSP1, SBF1, SBF2-AS1, SBNO1,
SBNO1-AS1, SBNO2, SC5D, SCAF1, SCAF11, SCAF4, SCAF8, SCAI, SCAMP1, SCAMP1-AS1, SCAMP2, SCAMP3, SCAMP4, SCAMP5, SCAND1, SCAND3, SCAND3-AS1, SCAP, SCARB1, SCARB2, SCARF2, SCARNA13, SCARNA16, SCARNA17, SCARNA2,
SCCPDH, SCD, SCFD1, SCFD2, SCG2, SCG3, SCLT1, SCLY, SCMH1, SCMH1-DT, SCML1, SCN2A, SCN4A, SCN4B, SCN8A, SCNN1A, SCO1, SCO2, SCP2, SCRIB, SCRT1, SCUBE2, SCYL1, SCYL2, SCYL3,
SDAD1, SDAD1P1, SDCBP, SDCBP2-AS1, SDCCAG8, SDE2, SDF2, SDF2L1, SDF4, SDHA, SDHAF1, SDHAF2, SDHAF3, SDHAP1, SDHAP2, SDHAP3, SDHAP4, SDHB, SDHC, SDK2, SEC11A, SEC11C, SEC13, SEC14L1, SEC16A,
SEC1P, SEC22B, SEC22C, SEC23A, SEC23A-AS1, SEC23IP, SEC24A, SEC24B, SEC24B-AS1, SEC24C, SEC24D, SEC31A, SEC61A1, SEC61A2, SEC61B, SEC61G, SEC61G-DT, SEC62, SEC63, SECISBP2, SEH1L, SEL1L, SEL1L2, SELENOF, SELENOH,
SELENOI, SELENOK, SELENOM, SELENOO, SELENOOLP, SELENOS, SELENOW, SEMA3B, SEMA4B, SEMA6D, SENP2, SENP3, SENP5, SENP6, SENP8, SEPHS1, SEPSECS, SEPTIN1, SEPTIN11, SEPTIN5, SEPTIN7, SEPTIN7-DT, SEPTIN7P13, SEPTIN8, SEPTIN9,
SEPTIN9-DT, SERBP1, SERF2, SERGEF, SERINC4, SERP1, SERPINE1, SERPINE2, SERTAD1, SERTAD2, SERTAD3, SERTAD3-AS1, SESN1, SESN2, SET, SETBP1, SETBP1-DT, SETD1A, SETD2, SETD3, SETD4, SETD5, SETD6, SETD9, SETDB1,
SETMAR, SETX, SEZ6L, SEZ6L2, SF1, SF3A1, SF3A2, SF3A3, SF3B2, SF3B3, SF3B4, SF3B5, SF3B6, SFI1, SFMBT1, SFMBT2, SFPQ, SFR1, SFSWAP, SFT2D2, SFT2D3, SFXN2, SFXN4, SGF29, SGK1,
SGK3, SGMS1, SGO1, SGO2, SGPL1, SGSM1, SGSM3, SGTA, SGTB, SH2B1, SH2B2, SH2B3, SH2D3A, SH2D5, SH2D6, SH2D7, SH3BGR, SH3BGRL2, SH3BGRL3, SH3BP2, SH3BP5, SH3GL1, SH3GL3, SH3GLB2, SH3KBP1,
SH3PXD2B, SH3RF2, SH3RF3, SH3TC1, SH3YL1, SHARPIN, SHB, SHC1, SHC4, SHCBP1, SHF, SHFL, SHISA2, SHISA5, SHKBP1, SHLD2, SHLD3, SHMT1, SHMT2, SHOC2, SHPK, SHPRH, SHQ1, SIAE, SIAH1,
SIAH3, SIDT2, SIGMAR1, SIK2, SIK3, SIKE1, SIL1, SIM2, SIN3A, SIN3B, SINHCAF, SIPA1L1, SIPA1L3, SIRAL1, SIRAL2, SIRT1, SIRT3, SIRT5, SIRT6, SIRT7, SIVA1, SIX4, SKA1, SKA2, SKA3,
SKAP2, SKIC2, SKIC3, SKIC8, SKIL, SKOR1-AS1, SKP1, SKP2, SLAIN1, SLAIN2, SLBP, SLC11A2, SLC12A1, SLC12A2, SLC12A2-DT, SLC12A6, SLC12A7, SLC12A9, SLC12A9-AS1, SLC13A3, SLC15A4, SLC16A1, SLC16A13, SLC16A5, SLC16A6,
SLC16A7, SLC17A5, SLC18B1, SLC19A1, SLC19A2, SLC1A1, SLC1A3, SLC1A4, SLC1A5, SLC20A1, SLC20A2, SLC22A31, SLC22A4, SLC22A5, SLC24A1, SLC25A1, SLC25A10, SLC25A11, SLC25A12, SLC25A13, SLC25A14, SLC25A15, SLC25A16, SLC25A19, SLC25A20,
SLC25A22, SLC25A23, SLC25A24, SLC25A25, SLC25A26, SLC25A27, SLC25A28, SLC25A3, SLC25A30, SLC25A32, SLC25A33, SLC25A36, SLC25A38, SLC25A39, SLC25A4, SLC25A40, SLC25A42, SLC25A44, SLC25A45, SLC25A46, SLC25A5, SLC25A5-AS1, SLC25A51, SLC25A6, SLC26A11,
SLC26A2, SLC26A6, SLC27A1, SLC27A2, SLC27A3, SLC27A4, SLC27A5, SLC28A2-AS1, SLC29A1, SLC29A2, SLC29A3, SLC2A1, SLC2A1-DT, SLC2A4, SLC2A4RG, SLC2A6, SLC2A8, SLC2A9, SLC30A1, SLC30A5, SLC30A6, SLC30A6-DT, SLC30A7, SLC30A9, SLC31A1,
SLC31A2, SLC32A1, SLC33A1, SLC33A2, SLC35A1, SLC35A2, SLC35A3, SLC35A4, SLC35B1, SLC35B2, SLC35B3, SLC35B4, SLC35C1, SLC35D1, SLC35D4, SLC35E1, SLC35E2B, SLC35E3, SLC35E4, SLC35F2, SLC35F5, SLC35F6, SLC35G1, SLC35H1, SLC36A1,
SLC36A4, SLC37A1, SLC37A3, SLC37A4, SLC38A1, SLC38A10, SLC38A12, SLC38A2, SLC38A2-AS1, SLC38A4-AS1, SLC38A5, SLC38A6, SLC38A7, SLC38A8, SLC38A9, SLC39A1, SLC39A10, SLC39A11, SLC39A13, SLC39A14, SLC39A3, SLC39A6, SLC39A7, SLC39A8, SLC39A9,
SLC3A2, SLC40A1, SLC41A1, SLC41A2, SLC41A3, SLC41A3-AS1, SLC43A2, SLC44A1, SLC45A4, SLC46A1, SLC48A1, SLC49A3, SLC49A4, SLC4A1AP, SLC4A2, SLC4A7, SLC50A1, SLC52A2, SLC5A3, SLC5A4-AS1, SLC5A6, SLC60A1, SLC60A2, SLC60A2-DT, SLC61A1,
SLC66A1, SLC66A2, SLC66A3, SLC67A1, SLC67A2, SLC6A15, SLC6A8, SLC71A1, SLC71A2, SLC75A1, SLC7A1, SLC7A11, SLC7A2, SLC7A5P1, SLC7A6, SLC7A6OS, SLC7A7, SLC7A8, SLC8A2, SLC8A3, SLC9A1, SLC9A2, SLC9A3-OT1, SLC9A5, SLC9A8,
SLC9B1, SLC9B2, SLC9D1, SLCO4A1, SLEAR, SLF1, SLF2, SLIRP, SLITRK4, SLK, SLMAP, SLTM, SLU7, SLX4, SLX4IP, SLX9, SMAD2, SMAD3, SMAD5, SMAD6, SMAD7, SMAGP, SMAP1, SMAP2, SMARCA2,
SMARCA4, SMARCAD1, SMARCAD1-DT, SMARCC1, SMARCC2, SMARCD1, SMARCD3, SMC1A, SMC1B, SMC2, SMC3, SMC4, SMC6, SMCO4, SMCR8, SMDT1, SMG1, SMG1P1, SMG1P3, SMG5, SMG6, SMG7, SMG7-AS1, SMG8, SMG9,
SMIM1, SMIM10, SMIM12, SMIM13, SMIM14, SMIM14-DT, SMIM15, SMIM19, SMIM26, SMIM29, SMIM45, SMIM7, SMKR1, SMNDC1, SMOC1, SMPD1, SMPD2, SMPD3, SMPD4, SMPD4P1, SMS, SMTN, SMU1, SMURF1, SMURF2,
SMYD2, SMYD3, SMYD4, SMYD5, SNAI1, SNAI2, SNAI3, SNAI3-AS1, SNAP23, SNAP25, SNAP25-AS1, SNAP29, SNAP47, SNAPC1, SNAPC2, SNAPC3, SNAPC4, SNAPC5, SNAPIN, SND1, SNF8, SNHG1, SNHG10, SNHG11, SNHG12,
SNHG15, SNHG16, SNHG17, SNHG19, SNHG20, SNHG21, SNHG28, SNHG29, SNHG31, SNHG32, SNHG4, SNHG5, SNHG7, SNHG8, SNIP1, SNORA13, SNORA14B, SNORA16A, SNORA21, SNORA24, SNORA26, SNORA48, SNORA50C, SNORA57, SNORA64,
SNORA71D, SNORA74D, SNORA78, SNORA7A, SNORA80B, SNORA9, SNORC, SNORD101, SNORD12C, SNORD15A, SNORD16, SNORD18A, SNORD1C, SNORD2, SNORD25, SNORD26, SNORD35B, SNORD3J, SNORD42B, SNORD43, SNORD45C, SNORD46, SNORD48, SNORD49A, SNORD50B,
SNORD54, SNORD55, SNORD58A, SNORD58B, SNORD59A, SNORD60, SNORD95, SNRK, SNRNP200, SNRNP25, SNRNP48, SNRPA, SNRPA1, SNRPA1-DT, SNRPB2, SNRPC, SNRPD1, SNRPD2, SNRPD3, SNRPE, SNRPF, SNRPF-DT, SNRPG, SNTB2, SNTG1,
SNU13, SNUPN, SNX1, SNX11, SNX12, SNX13, SNX14, SNX16, SNX17, SNX18, SNX19, SNX2, SNX25, SNX27, SNX29, SNX3, SNX30, SNX30-DT, SNX32, SNX5, SNX8, SOAT1, SOBP, SOCS1, SOCS2,
SOCS4, SOCS5, SOCS7, SOD1, SOD2, SON, SORBS1, SORBS2, SORBS3, SORD, SOS1, SOS2, SOX1, SOX11, SOX2-OT, SOX8, SP100, SP140L, SP3, SP4, SP5, SP8, SP9, SPA17, SPACA5,
SPACA6, SPACA9, SPAG1, SPAG16, SPAG17, SPAG4, SPAG5, SPAG7, SPAG8, SPAG9, SPART, SPAST, SPATA1, SPATA17, SPATA2, SPATA20, SPATA24, SPATA2L, SPATA33, SPATA4, SPATA6, SPATA7, SPATC1L, SPATS2L, SPC24,
SPC25, SPCS1, SPCS2, SPCS3, SPCS3-AS1, SPDL1, SPEF1, SPEF2, SPESP1, SPG11, SPG21, SPHK1, SPHK2, SPICE1, SPIN1, SPIN2B, SPIN3, SPIN4, SPINDOC, SPIRE1, SPIRE2, SPMAP2L, SPNS1, SPOP, SPOPL,
SPOUT1, SPPL2A, SPPL2B, SPRED1, SPRED2, SPRED3, SPRING1, SPRTN, SPRY1, SPRY2, SPRY4, SPRYD3, SPRYD4, SPRYD7, SPSB3, SPTAN1, SPTBN1, SPTBN4, SPTLC1, SQLE, SQLE-DT, SQSTM1, SRA1, SRBD1, SRCAP,
SRCAP-AS1, SRCIN1, SRD5A1, SRD5A3, SRD5A3-AS1, SREBF1, SREBF2, SREK1, SREK1IP1, SRF, SRFBP1, SRGAP1, SRGAP2, SRGAP3, SRI, SRM, SRP14, SRP14-DT, SRP19, SRP54, SRP68, SRPRA, SRPRB, SRR, SRRD,
SRRM2, SRRM2-AS1, SRRM3, SRRM4, SRRM5, SRRT, SRSF1, SRSF10, SRSF11, SRSF2, SRSF3, SRSF4, SRSF5, SRSF6, SRSF7, SRSF8, SRSF9, SRXN1, SS18, SS18L2, SSB, SSBP1, SSBP2, SSBP3, SSBP4,
SSNA1, SSR1, SSR2, SSR3, SSR4, SSR4P1, SSRP1, SSTR5, SSTR5-AS1, SSU72, SSU72-AS1, SSX2IP, ST13, ST20, ST20-MTHFS, ST3GAL1, ST3GAL3, ST3GAL4, ST6GAL1, ST6GAL2, ST6GALNAC6, ST7-AS1, ST7-OT4, ST7L, STAG1,
STAG1-DT, STAG2, STAG3L3, STAG3L4, STAG3L5P, STAM, STAM2, STAMBP, STAP2, STAR, STARD10, STARD3, STARD3NL, STARD4, STARD6, STARD7, STARD9, STAT1, STAT2, STAT3, STAT5B, STAT6, STAU1, STAU2, STC2,
STEAP1, STEAP3, STEEP1, STIL, STIM1, STIM2, STIM2-AS1, STIMATE, STIP1, STK10, STK11, STK11IP, STK16, STK17A, STK17B, STK25, STK26, STK32C, STK33, STK35, STK38L, STK4, STK4-DT, STK40, STKLD1,
STMN1, STMN3, STMP1, STN1, STOML1, STOML2, STON2, STOX1, STOX2, STPG1, STRA6, STRADA, STRADB, STRBP, STRIP1, STRN, STRN4, STT3A, STT3A-AS1, STT3B, STUB1, STUB1-DT, STUM, STX10, STX12,
STX16, STX16-NPEPL1, STX18, STX18-AS1, STX1A, STX2, STX5, STX5-DT, STX7, STX8, STXBP1, STXBP2, STXBP3, STXBP4, STYX, STYXL1, SUB1, SUCLA2, SUCLA2-AS1, SUCLG1, SUCLG2-DT, SUCO, SUDS3, SUGP1, SUGP2,
SUGT1, SUGT1-DT, SUGT1P4-STRA6LP, SUGT1P4-STRA6LP-CCDC180, SULT6B1, SUMF2, SUMO1, SUN1, SUN2, SUOX, SUPT3H, SUPT5H, SUPT6H, SUPT7L, SUPV3L1, SURF1, SURF2, SURF4, SURF6, SUSD4, SUV39H1, SUV39H2, SVBP, SVIL-AS1, SVOP,
SWAP70, SWI5, SWSAP1, SWT1, SYAP1, SYBU, SYCE2, SYCE3, SYDE2, SYMPK, SYNCRIP, SYNGAP1, SYNGR2, SYNGR3, SYNGR4, SYNJ1, SYNPO, SYNRG, SYP, SYPL1, SYPL2, SYS1, SYS1-DBNDD2, SYT17, SYT2,
SYT3, SYT5, SYT6, SYT7, SYVN1, SZRD1, SZT2, TAB1, TAB2, TAB3, TACC3, TACO1, TACR1, TADA1, TADA2A, TADA2B, TAF1, TAF10, TAF11, TAF12, TAF13, TAF15, TAF1A, TAF1A-AS1, TAF1B,
TAF1C, TAF1D, TAF2, TAF3, TAF4, TAF4B, TAF5, TAF5L, TAF6, TAF6L, TAF8, TAF9, TAFA2, TAFAZZIN, TAGAP-AS1, TAGLN2, TAGLN3, TAL1, TALDO1, TAMM41, TANGO2, TANGO6, TAOK1, TAOK2, TAOK3,
TAP1, TAP2, TAPBP, TAPT1, TAPT1-AS1, TARBP1, TARBP2, TARS1, TARS2, TAS1R1, TAS1R3, TASOR, TASOR2, TASP1, TAT-AS1, TATDN1, TATDN2, TATDN3, TAX1BP1, TAX1BP1-AS1, TAX1BP3, TBC1D10A, TBC1D13, TBC1D14, TBC1D15,
TBC1D16, TBC1D17, TBC1D19, TBC1D2, TBC1D22A, TBC1D22B, TBC1D24, TBC1D25, TBC1D30, TBC1D31, TBC1D32, TBC1D9, TBC1D9B, TBCA, TBCB, TBCC, TBCCD1, TBCD, TBCEL, TBCK, TBK1, TBKBP1, TBL1X, TBL1XR1, TBL2,
TBL3, TBP, TBPL1, TBX18, TBX3, TBX6, TBXAS1, TC2N, TCAF1, TCEA1, TCEA2, TCEANC, TCEANC2, TCERG1, TCF19, TCF25, TCF3, TCF4, TCF7L1, TCF7L2, TCFL5, TCHP, TCIRG1, TCOF1, TCP1,
TCP11L2, TCTA, TCTN1, TCTN2, TCTN3, TDG, TDH, TDP1, TDRD3, TDRD7, TDRKH, TDRKH-AS1, TEAD1, TEAD4, TEC, TECPR1, TECPR2, TECR, TEDC1, TEDC2, TEF, TEFM, TELO2, Telomerase-vert, TEN1,
TEN1-CDK3, TENM3, TENT2, TENT4A, TENT4B, TENT5A, TENT5B, TENT5C, TENT5C-DT, TEPSIN, TERC, TERF2, TERT, TESC, TESK1, TESMIN, TEX10, TEX14, TEX264, TEX38, TEX9, TFAM, TFAP2C, TFAP4, TFB2M,
TFCP2, TFCP2L1, TFDP1, TFDP2, TFEB, TFG, TFIP11, TFIP11-DT, TFPT, TFR2, TFRC, TGDS, TGFB2, TGFB3, TGFBR1, TGFBR3, TGIF1, TGIF2, TGILR, TGOLN2, TGS1, THADA, THAP1, THAP10, THAP11,
THAP12, THAP2, THAP3, THAP4, THAP5, THAP7, THAP7-AS1, THAP8, THBS3, THBS3-AS1, THBS4, THEM4, THNSL1, THOC1, THOC2, THOC3, THOC5, THOC6, THOP1, THRA, THRAP3, THSD7A, THTPA, THUMPD2, THUMPD3,
THUMPD3-AS1, THYN1, TIA1, TIAL1, TIAM1, TIAM1-AS1, TIAM2, TICRR, TIGAR, TIGD2, TIGD3, TIGD4, TIGD5, TIGD6, TIGD7, TIMCC, TIMELESS, TIMM10, TIMM10B, TIMM13, TIMM17A, TIMM17B, TIMM21, TIMM22, TIMM23,
TIMM23B, TIMM29, TIMM44, TIMM50, TIMM8A, TIMM9, TIMMDC1, TIPARP, TIPE1, TIPIN, TJAP1, TJP1, TJP2, TK1, TK2, TKFC, TKT, TLCD1, TLCD3A, TLCD3B, TLCD5, TLE1, TLE1-DT, TLE3, TLE4,
TLE6, TLK2, TLL2, TLN1, TLN2, TLX3, TM2D1, TM2D2, TM2D3, TM4SF19, TM4SF19-AS1, TM7SF2, TM7SF3, TM9SF2, TM9SF3, TM9SF4, TMA16, TMA7, TMBIM1, TMBIM6, TMC6, TMC7, TMCC1, TMCC1-DT, TMCC2,
TMCO1, TMCO4, TMCO6, TMED1, TMED10, TMED2, TMED3, TMED5, TMED7, TMED7-TICAM2, TMED8, TMED9, TMEM101, TMEM102, TMEM106C, TMEM107, TMEM108, TMEM109-DT, TMEM116, TMEM117, TMEM120A, TMEM120B, TMEM123, TMEM123-DT, TMEM126A,
TMEM127, TMEM128, TMEM129, TMEM131, TMEM131L, TMEM132A, TMEM132E-DT, TMEM134, TMEM135, TMEM138, TMEM139, TMEM143, TMEM145, TMEM147, TMEM147-AS1, TMEM14A, TMEM14B, TMEM14C, TMEM150A, TMEM156, TMEM160, TMEM161A, TMEM161B, TMEM161B-DT, TMEM165,
TMEM167A, TMEM167B, TMEM167B-DT, TMEM169, TMEM175, TMEM177, TMEM179B, TMEM18, TMEM18-DT, TMEM181, TMEM182, TMEM183A, TMEM184A, TMEM184C, TMEM186, TMEM187, TMEM191A, TMEM191C, TMEM198, TMEM200A, TMEM201, TMEM203, TMEM208, TMEM209, TMEM214,
TMEM217, TMEM218, TMEM219, TMEM222, TMEM223, TMEM230, TMEM231, TMEM232, TMEM234, TMEM242, TMEM243, TMEM245, TMEM248, TMEM250, TMEM256, TMEM258, TMEM259, TMEM260, TMEM263, TMEM263-DT, TMEM266, TMEM267, TMEM268, TMEM33, TMEM38B,
TMEM39A, TMEM39B, TMEM41A, TMEM41B, TMEM42, TMEM43, TMEM44, TMEM50A, TMEM50B, TMEM51, TMEM51-AS1, TMEM52, TMEM53, TMEM59, TMEM60, TMEM63A, TMEM63B, TMEM63C, TMEM67, TMEM68, TMEM69, TMEM70, TMEM74B, TMEM79, TMEM87A,
TMEM87B, TMEM9, TMEM91, TMEM95, TMEM97, TMEM9B, TMF1, TMPOP2, TMPPE, TMPRSS3, TMSB10, TMSB4X, TMTC2, TMTC3, TMUB1, TMUB2, TMX2, TMX2-CTNND1, TMX3, TMX4, TNFAIP1, TNFAIP3, TNFAIP8, TNFRSF10A, TNFRSF10A-DT,
TNFRSF10B, TNFRSF19, TNFRSF1B, TNFRSF21, TNFRSF8, TNFSF9, TNIK, TNIP2, TNK1, TNK2, TNKS, TNKS2, TNKS2-DT, TNPO1, TNPO2, TNPO3, TNRC6A, TNRC6B, TNRC6C, TNS2, TNS2-AS1, TNS4, TOB1, TOB1-AS1, TOB2,
TOE1, TOGARAM1, TOLLIP, TOLLIP-DT, TOM1, TOM1L2, TOMM20, TOMM22, TOMM34, TOMM40, TOMM40L, TOMM5, TOMM6, TOMM7, TOMM70, TONSL, TOP1, TOP1MT, TOP2A, TOP3A, TOP3B, TOP6BL, TOPBP1, TOR1A, TOR1AIP1,
TOR1AIP2, TOR1B, TOR2A, TOR3A, TOR4A, TOX4, TP53, TP53BP1, TP53BP2, TP53I13, TP53I3, TP53INP1, TP53INP2, TPCN1, TPCN2, TPD52, TPD52L2, TPGS1, TPGS2, TPH2, TPI1, TPI1P2, TPK1, TPM1, TPM3,
TPM3P9, TPM4, TPMT, TPP1, TPP2, TPR, TPRA1, TPRG1L, TPRKB, TPRN, TPST1, TPT1, TPTEP1, TPX2, TRA2A, TRA2B, TRADD, TRAF2, TRAF3IP2-AS1, TRAF4, TRAF5, TRAF7, TRAFD1, TRAIP, TRAJ7,
TRAK1, TRAK2, TRAM1, TRAP1, TRAPPC1, TRAPPC10, TRAPPC12, TRAPPC13, TRAPPC14, TRAPPC2, TRAPPC2B, TRAPPC2L, TRAPPC3, TRAPPC5, TRAPPC6A, TRAPPC6B, TRAPPC8, TRAPPC9, TRCR1, TRDMT1, TREX1, TREX2, TRIAP1, TRIB1, TRIB2,
TRIB3, TRIM11, TRIM14, TRIM16, TRIM23, TRIM24, TRIM25, TRIM26, TRIM27, TRIM28, TRIM29, TRIM32, TRIM33, TRIM35, TRIM36, TRIM37, TRIM39, TRIM4, TRIM41, TRIM44, TRIM45, TRIM46, TRIM47, TRIM52, TRIM59,
TRIM59-IFT80, TRIM65, TRIM67, TRIM7, TRIM71, TRIM8, TRIO, TRIOBP, TRIP10, TRIP11, TRIP12, TRIP13, TRIP4, TRIQK, TRIR, TRIT1, TRMO, TRMT1, TRMT10B, TRMT10C, TRMT11, TRMT112, TRMT13, TRMT1L, TRMT2A,
TRMT44, TRMT5, TRMT6, TRMT61A, TRMT61B, TRMU, TRNAU1AP, TRNT1, TROAP, TRPC4AP, TRPM4, TRPM7, TRPV3, TRRAP, TRUB1, TRUB2, TSACC, TSC1, TSC2, TSC22D1, TSC22D2, TSC22D3, TSC22D4, TSEN2, TSEN34,
TSEN54, TSFM, TSG101, TSGA10, TSHR, TSHZ2, TSKU, TSKU-AS1, TSLIG1, TSLIG2, TSLIG3B, TSLIG3C, TSN, TSNAX, TSNAX-DISC1, TSNAX-DT, TSNAXIP1, TSPAN10, TSPAN11, TSPAN12, TSPAN19, TSPAN3, TSPAN4, TSPAN5, TSPO,
TSPOAP1, TSPOAP1-AS1, TSPYL4, TSR1, TSR2, TSR3, TSSC4, TSSK3, TSSK6, TTBK1, TTC1, TTC12, TTC12-DT, TTC13, TTC16, TTC17, TTC19, TTC21A, TTC21B, TTC23, TTC23L, TTC23L-AS1, TTC27, TTC28-AS1, TTC29,
TTC31, TTC33, TTC39C, TTC39C-AS1, TTC41P, TTC5, TTC7A, TTC8, TTC9C, TTF1, TTF2, TTI1, TTI2, TTK, TTL, TTLL1, TTLL10, TTLL11, TTLL12, TTLL13, TTLL4, TTLL5, TTLL9, TTPAL, TTYH3,
TUB, TUBA1B, TUBA1C, TUBA3FP, TUBA4A, TUBB, TUBB2A, TUBB4A, TUBB4B, TUBD1, TUBE1, TUBG1, TUBG2, TUBGCP3, TUBGCP4, TUBGCP5, TUBGCP6, TUFM, TULP3, TUNAR, TUSC2, TUT1, TVP23B, TVP23C, TVP23C-CDRT4,
TWF1, TWNK, TWSG1, TWSG1-DT, TXLNA, TXLNG, TXLNGY, TXN, TXNDC11, TXNDC17, TXNDC5, TXNDC9, TXNIP, TXNL1, TXNL4A, TXNL4B, TXNRD1, TXNRD2, TYK2, TYMP, TYMS, TYRO3, TYSND1, TYW1, TYW2,
TYW3, TYW5, TZMP1, U2AF1L4, U2AF2, U2SURP, U2SURP-AS1, U73169.1, UAP1, UBA1, UBA2, UBA52, UBA6, UBA6-DT, UBAC1, UBAC2, UBALD1, UBAP2, UBAP2L, UBB, UBC, UBE2B, UBE2C, UBE2D1, UBE2D2,
UBE2D3, UBE2D4, UBE2E1, UBE2F, UBE2F-SCLY, UBE2G1, UBE2G2, UBE2H, UBE2J2, UBE2K, UBE2L6, UBE2M, UBE2N, UBE2O, UBE2Q1, UBE2Q2, UBE2Q2P1, UBE2R2, UBE2S, UBE2T, UBE2V1, UBE2V1P4, UBE2V2, UBE2W, UBE2Z,
UBE3B, UBE3D, UBE4A, UBE4B, UBFD1, UBIAD1, UBL3, UBL5, UBL7, UBL7-DT, UBN1, UBN2, UBP1, UBQLN1, UBQLN1-AS1, UBQLN4, UBR2, UBR3, UBR4, UBR5, UBR7, UBTD1, UBTF, UBXN10, UBXN11,
UBXN2B, UBXN4, UBXN6, UBXN7, UBXN8, UCHL3, UCHL5, UCK1, UCKL1, UCP2, UEVLD, UFC1, UFD1, UFM1, UFSP1, UFSP2, UGDH, UGDH-AS1, UGGT1, UGP2, UHRF1, UHRF2, UIMC1, ULBP1, ULK1,
ULK3, ULK4, UMAD1, UMPS, UNC119B, UNC13A, UNC13D, UNC45A, UNC50, UNC5D, UNC79, UNC93B1, UNG, UNKL, UNKL-AS1, UPF1, UPF3A, UPF3B, UPRT, UQCC1, UQCC2, UQCC3, UQCC4, UQCC5, UQCC6,
UQCR11, UQCRB, UQCRFS1-DT, UQCRH, URB1, URB2, URGCP, URI1, URM1, UROD, UROS, USB1, USE1, USO1, USP10, USP13, USP14, USP15, USP2, USP2-AS1, USP20, USP21, USP22, USP24, USP28,
USP3, USP3-AS1, USP30, USP31, USP32, USP33, USP34, USP34-DT, USP35, USP36, USP37, USP39, USP4, USP40, USP42, USP46, USP47, USP48, USP49, USP5, USP53, USP54, USP6NL, USP7, USP7-AS1,
USP8, USP9X, USPL1, UTP11, UTP14A, UTP15, UTP18, UTP20, UTP23, UTP25, UTP3, UTP4, UTP6, UVRAG, UVSSA, UXS1, UXT, UXT-AS1, VAC14, VAMP1, VAMP2, VAMP3, VAMP4, VAMP7, VAMP8,
VAPA, VAPB, VARS1, VARS2, VASN, VASP, VAT1, Vault-3, VAV2, VCF1, VCF2, VCP, VCPIP1, VCPKMT, VDAC1, VDAC1P13, VDAC2, VDAC3, VEGFA, VGF, VGLL4, VILL, VIM, VIPAS39, VIPR1,
VIRMA, VIRMA-DT, VKORC1, VKORC1L1, VLDLR-AS1, VMA12, VMA21, VMA22, VMAC, VMP1, VOPP1, VPS11, VPS13A, VPS13B, VPS13B-DT, VPS13C, VPS13D, VPS18, VPS25, VPS26A, VPS26B, VPS26BP1, VPS26C, VPS28, VPS29,
VPS33A, VPS33B, VPS33B-DT, VPS35, VPS35L, VPS36, VPS37A, VPS37B, VPS37C, VPS37D, VPS41, VPS45, VPS4A, VPS4B, VPS50, VPS51, VPS52, VPS53, VPS72, VPS8, VPS9D1, VPS9D1-AS1, VRK1, VRK3, VSIG10,
VSIR, VSNL1, VTA1, VTN, VTRNA1-1, VTRNA1-3, VTRNA2-1, VWA1, VWA3A, VWA3B, VWA5B2, VWA7, WAPL, WAPL-DT, WARS1, WARS2, WARS2-AS1, WASF1, WASH3P, WASHC2A, WASHC2C, WASHC2FP, WASHC5, WASL, WASL-DT,
WBP2, WDCP, WDHD1, WDPCP, WDR1, WDR13, WDR17, WDR18, WDR19, WDR20, WDR24, WDR25, WDR26, WDR27, WDR3, WDR31, WDR35, WDR35-DT, WDR36, WDR37, WDR4, WDR41, WDR43, WDR45, WDR45B,
WDR46, WDR47, WDR53, WDR54, WDR55, WDR59, WDR5B, WDR5B-DT, WDR6, WDR62, WDR7, WDR70, WDR73, WDR74, WDR75, WDR77, WDR81, WDR83, WDR83OS, WDR87, WDR89, WDR90, WDR91, WDR93, WDR97,
WDSUB1, WDTC1, WEE1, WEE2-AS1, WFDC21P, WFDC3, WFIKKN1, WHR1, WHRN, WIPF2, WIPF3, WIPI1, WIPI2, WIZ, WNK2, WNK3, WNT10A, WNT10B, WNT2B, WRAP53, WRAP73, WRNIP1, WSB2, WTAP, WTIP,
WWC1, WWC2-AS2, WWOX, WWP1, XAB2, XBP1, XKR4, XKR4-AS1, XKR6, XKR7, XNDC1N, XPA, XPC, XPNPEP1, XPNPEP3, XPO1, XPO5, XPO6, XPO7, XPOT, XPR1, XRCC1, XRCC2, XRCC3, XRCC4,
XRCC5, XRCC6, XRN1, XRN2, XRRA1, XTBD1, XXYLT1, XYLB, XYLT2, YAE1, YAE1-DT, YAF2, YARS1, YBEY, YBX1, YBX3, YDJC, YEATS4, YES1, YIF1A, YIF1B, YIPF2, YIPF3, YIPF5, YIPF6,
YIPF7, YJU2, YJU2B, YKT6, YLPM1, YME1L1, YOD1, YPEL1, YPEL4, YPEL5, YRDC, YTHDC2, YTHDF1, YTHDF2, YTHDF3, YWHAE, YWHAG, YWHAH, YWHAQ, YWHAZ, YY1, YY1AP1, Y_RNA, Z82244.2, Z93930.2,
Z94721.1, Z98752.4, Z99572.1, Z99774.1, Z99943.1, ZAR1L, ZBBX, ZBED11, ZBED4, ZBED6, ZBED8L, ZBTB10, ZBTB11, ZBTB11-AS1, ZBTB12, ZBTB16, ZBTB17, ZBTB18, ZBTB2, ZBTB20, ZBTB24, ZBTB3, ZBTB34, ZBTB35, ZBTB37,
ZBTB38, ZBTB4, ZBTB40, ZBTB41, ZBTB43, ZBTB44-DT, ZBTB45, ZBTB48, ZBTB49, ZBTB5, ZBTB6, ZBTB7B, ZBTB9, ZC2HC1C, ZC3H10, ZC3H11A, ZC3H12A, ZC3H13, ZC3H14, ZC3H15, ZC3H18, ZC3H3, ZC3H7B, ZC3H8, ZC3HAV1L,
ZC3HC1, ZCCHC14, ZCCHC2, ZCCHC4, ZCCHC7, ZCCHC8, ZCCHC9, ZCRB1, ZCWPW1, ZCWPW2, ZDBF2, ZDHHC1, ZDHHC12, ZDHHC13, ZDHHC14, ZDHHC15, ZDHHC16, ZDHHC18, ZDHHC2, ZDHHC23, ZDHHC24, ZDHHC3, ZDHHC5, ZDHHC7, ZDHHC9,
ZEB1, ZEB1-AS1, ZER1, ZFAND1, ZFAND2A, ZFAND2A-DT, ZFAND2B, ZFAND3, ZFAND3-DT, ZFAND4, ZFAND6, ZFAS1, ZFAT, ZFC3H1, ZFHX2, ZFHX3-AS1, ZFP1, ZFP30, ZFP36, ZFP36L2, ZFP42, ZFP62, ZFP64, ZFP69, ZFP69B,
ZFP90, ZFPL1, ZFPM1, ZFPM2, ZFR, ZFTRAF1, ZFX, ZFX-AS1, ZFYVE1, ZFYVE19, ZFYVE21, ZFYVE26, ZFYVE28, ZFYVE9, ZGPAT, ZGRF1, ZHX1, ZHX1-C8orf76, ZHX2, ZHX3, ZKSCAN4, ZKSCAN5, ZKSCAN8, ZMAT2, ZMAT3,
ZMIZ1, ZMIZ1-AS1, ZMIZ2, ZMPSTE24, ZMYM1, ZMYM3, ZMYM5, ZMYM6, ZMYND11, ZMYND12, ZMYND19, ZMYND8, ZNF10, ZNF100, ZNF107, ZNF12, ZNF121, ZNF132, ZNF136, ZNF142, ZNF146, ZNF148, ZNF155, ZNF160, ZNF165,
ZNF169, ZNF174, ZNF18, ZNF180, ZNF181, ZNF182, ZNF184, ZNF189, ZNF19, ZNF195, ZNF2, ZNF200, ZNF202, ZNF205, ZNF207, ZNF213-AS1, ZNF219, ZNF225, ZNF225-AS1, ZNF227, ZNF229, ZNF23, ZNF230, ZNF230-DT, ZNF232,
ZNF232-AS1, ZNF235, ZNF236, ZNF239, ZNF24, ZNF248, ZNF250, ZNF251, ZNF252P, ZNF253, ZNF26, ZNF260, ZNF263, ZNF266, ZNF268, ZNF271P, ZNF273, ZNF274, ZNF276, ZNF277, ZNF28, ZNF280B, ZNF280C, ZNF282, ZNF283,
ZNF285, ZNF286A, ZNF286B, ZNF292, ZNF296, ZNF3, ZNF30, ZNF300, ZNF302, ZNF304, ZNF316, ZNF317, ZNF318, ZNF319, ZNF320, ZNF321P, ZNF324, ZNF324B, ZNF326, ZNF329, ZNF331, ZNF333, ZNF334, ZNF337-AS1, ZNF34,
ZNF341, ZNF341-AS1, ZNF343, ZNF346, ZNF347, ZNF35, ZNF350, ZNF354A, ZNF354B, ZNF354C, ZNF367, ZNF37A, ZNF384, ZNF391, ZNF394, ZNF395, ZNF397, ZNF398, ZNF407-AS1, ZNF408, ZNF41, ZNF410, ZNF417, ZNF419, ZNF420,
ZNF425, ZNF43, ZNF431, ZNF436, ZNF436-AS1, ZNF438, ZNF440, ZNF441, ZNF442, ZNF443, ZNF444, ZNF446, ZNF451, ZNF460, ZNF460-AS1, ZNF461, ZNF468, ZNF471, ZNF473, ZNF473-AS1, ZNF48, ZNF480, ZNF484, ZNF485, ZNF486,
ZNF487, ZNF488, ZNF493, ZNF496, ZNF497, ZNF500, ZNF501, ZNF502, ZNF503-AS2, ZNF507, ZNF510, ZNF511, ZNF512B, ZNF513, ZNF514, ZNF516, ZNF516-AS1, ZNF517, ZNF519, ZNF521, ZNF524, ZNF525, ZNF526, ZNF529, ZNF529-AS1,
ZNF530, ZNF540, ZNF544, ZNF546, ZNF547, ZNF549, ZNF550, ZNF551, ZNF552, ZNF554, ZNF557, ZNF558, ZNF559, ZNF559-ZNF177, ZNF561, ZNF561-AS1, ZNF562, ZNF564, ZNF565, ZNF566-AS1, ZNF567, ZNF56P, ZNF57, ZNF571, ZNF573,
ZNF574, ZNF576, ZNF577, ZNF579, ZNF581, ZNF584, ZNF586, ZNF587, ZNF587B, ZNF589, ZNF593, ZNF594, ZNF594-DT, ZNF596, ZNF597, ZNF598, ZNF599, ZNF600, ZNF607, ZNF609, ZNF611, ZNF614, ZNF616, ZNF620, ZNF621,
ZNF622, ZNF623, ZNF627, ZNF628, ZNF629, ZNF638, ZNF639, ZNF644, ZNF646, ZNF649, ZNF649-AS1, ZNF652-AS1, ZNF653, ZNF654, ZNF655, ZNF658, ZNF66, ZNF664, ZNF667, ZNF667-AS1, ZNF668, ZNF669, ZNF670, ZNF670-ZNF695, ZNF674,
ZNF674-AS1, ZNF684, ZNF687, ZNF688, ZNF691, ZNF691-DT, ZNF692, ZNF692-DT, ZNF695, ZNF696, ZNF699, ZNF7, ZNF701, ZNF706, ZNF708, ZNF709, ZNF71, ZNF710, ZNF714, ZNF718, ZNF721, ZNF724, ZNF730, ZNF732, ZNF747,
ZNF749, ZNF75A, ZNF76, ZNF761, ZNF764, ZNF765, ZNF766, ZNF767P, ZNF768, ZNF77, ZNF770, ZNF771, ZNF773, ZNF774, ZNF775, ZNF776, ZNF778, ZNF778-DT, ZNF780B, ZNF781, ZNF782, ZNF783, ZNF784, ZNF785, ZNF786,
ZNF787, ZNF789, ZNF79, ZNF790-AS1, ZNF799, ZNF8, ZNF8-DT, ZNF8-ERVK3-1, ZNF800, ZNF804A, ZNF805, ZNF81, ZNF814, ZNF816, ZNF816-ZNF321P, ZNF821, ZNF823, ZNF827, ZNF83, ZNF833P, ZNF837, ZNF839, ZNF84, ZNF84-DT, ZNF843,
ZNF845, ZNF85, ZNF850, ZNF850-DT, ZNF860, ZNF862, ZNF875, ZNF879, ZNF880, ZNF891, ZNF90, ZNF92, ZNFX1, ZNHIT1, ZNHIT2, ZNHIT3, ZNHIT6, ZNRD2, ZNRF1, ZNRF2, ZNRF3, ZP1, ZP3, ZPR1, ZRANB2,
ZRANB2-DT, ZRANB3, ZRSR2, ZSCAN1, ZSCAN16-AS1, ZSCAN2, ZSCAN20, ZSCAN21, ZSCAN22, ZSCAN23, ZSCAN25, ZSCAN29, ZSCAN30, ZSCAN31, ZSCAN32, ZSCAN5A, ZSCAN5A-AS1, ZSCAN9, ZSWIM1, ZSWIM2, ZSWIM6, ZSWIM7, ZSWIM8, ZSWIM9, ZUP1,
ZW10, ZWILCH, ZWINT, ZXDC, ZYG11A, ZYX, ZZEF1, ZZZ3

Factor: MXI1 (MAX interactor 1, dimerization protein)
